protein propionyltransferase activity
Sus scrofa, Gene Ontology annotations

Catalysis of the reaction: propionyl-CoA + lysine in peptide = CoA + N-propionyl-lysine-peptide.

Identifier: GO:0061920
Parent terms: is a acyltransferase activity, transferring groups other than amino-acyl groups
Aspect: molecular function
Evidence codes: IEA electronic annotation

Genes annotated directly (1):
- EP300 (E1A binding protein p300): enables, IEA
